Organism: Rattus norvegicus
Source: Gene Ontology annotations
Aspect: cellular component
Evidence codes: IBA biological aspect of ancestor; IEA electronic annotation; ISO sequence orthology; ISS sequence or structural similarity

Genes annotated directly (7):
- Gsk3b (glycogen synthase kinase 3 beta): is active in, ISO
- Hspa2 (heat shock protein family A (Hsp70) member 2): located in, ISS; IEA; ISO
- Pnma5 (PNMA family member 5): is active in, ISO
- Shcbp1l: is active in, IBA | located in, IEA; ISO
- Sirt2 (sirtuin 2): located in, ISS; ISO
- Ska1: located in, ISS; ISO
- Ska2: located in, ISS; ISO

Genes annotated directly: located in, IEA; ISO (5):
Aspm, Rsph1, Septin1, Ska3, Cntrl

Genes annotated directly: located in, ISO (9):
- Rhoa (ras homolog family member A)
- Mapk15 (mitogen-activated protein kinase 15)
- Cpeb1 (cytoplasmic polyadenylation element binding protein 1)
- Aurka (aurora kinase A)
- Fbxo5 (F-box protein 5)
- Mastl (microtubule associated serine/threonine kinase-like)
- Bora (bora, aurora kinase A activator)
- Rps6ka2 (ribosomal protein S6 kinase A2)
- Dnm2 (dynamin 2)

Further genes annotated to more specific terms (3):
- Aurkc (aurora kinase C)
- Incenp (inner centromere protein)
- Kash5 (KASH domain containing 5)

GO term: meiotic spindle
A spindle that forms as part of meiosis. Several proteins, such as budding yeast Spo21p, fission yeast Spo2 and Spo13, and C. elegans mei-1, localize specifically to the meiotic spindle and are absent from the mitotic spindle.
Identifier: GO:0072687
Parent terms: is a spindle
Child terms with annotated genes: meiotic spindle pole (2); meiotic spindle midzone (2)
